Organism: Homo sapiens
Source: GTRD 20.06 (part 4 of 5)
Method: at least one ChIP-seq meta-cluster of the factor in the promoter, -1000 to +100 bp from the transcription start site

Bound genes, continued:
COL17A1 ZNF672 PLA2G15 ZCCHC14 RABGAP1L RMC1 RRAS2 ENSG00000259349 B2M PBX3 STAC2 ZC3H14 SLX4IP ENSG00000267800 TDP2 NKAIN3 SPPL2A MECR RUBCNL AKAP7 DYRK4 PHF23 SHB MTUS1 CTU1
TNFRSF9 ENSG00000188365 SOCS7 AL389889.1 NUP107 OSGEPL1-AS1 MLLT3 PLEKHG3 RASGEF1B C18orf32 ANKRD1 ENSG00000245059 QARS1 TGFBR3 AC005288.1 PGPEP1 AC005225.3 RAB31 ZNF263 AC092669.1 C8B FAHD2A ENSG00000269966 ENSG00000227615 AC005008.2
CLCN5 GASK1B-AS1 AC103808.5 GMPR2 ENSG00000224933 CWC15 VPS37A RNF215 AL049612.1 MIS18BP1 IRAG2 RASSF8 CAP2 CRYZL2P SCFD1 ENSG00000272888 HSD17B1-AS1 ERICH6B RANBP9 NRG1 CCT5 MLF1 UBQLN4 ENSG00000227295 ACAD8
ZNF317 ENSG00000254732 CERS2 LINC02749 MIR6892 ENSG00000234091 LINC02202 MCAM ZNF205 NBPF12 RCAN3 LINC01115 RAMAC FGF9 PXDC1 ZNF589 TRCR1 SEPHS1 AC025627.1 RPS7 CCDC62 RFTN1 TTC29 ENSG00000233483 MIR7153
MGAT4A ADAMTS1 CCNT1 DERL2 CSGALNACT2-DT ZNF436-AS1 SLC18A1 ENSG00000265907 APBB3 TSNAX-DISC1 FAM131B-AS2 KIAA1191 PRRT1 UCK1 MSH3 SERP2 ENTPD7 TNS1 PTCHD1 KBTBD2 KLRK1 DCBLD1 B4GALT6 IK PTPRM
PRDM6 NDUFC2-KCTD14 POFUT3 ENSG00000186301 IFT43 OSGIN1 ENSG00000225675 ANTXR2 ZNF675 SYT13 SEZ6L2 NMB IL34 NXPH2 AC005920.1 PSEN1 UBALD1 FBXO34 ENSG00000226386 SPATA13-AS1 GRIN2A KDELR3 RNF32 JMJD4 UBA5
CSNK1G2 HLA-L HERC2 MIR6505 GET1 BCL2 UTS2B SLC61A1 MILIP RBM4 ITGA5 CCDC68 DTD2 ENSG00000196295 HSDL1 DSCAML1 USP9X GRM4 NRBP1 AP003351.1 DNAJB5 VPS26A SAMM50 CC2D2A LBX1-AS1
MIR148A PNMA8C GORASP1 NCAPD3 RPS8P4 HMOX2 LINC03209 ADRM1 DNAJC7 BMP6 ENSG00000277922 LMO4 ARHGEF15 CHCHD2 ENSG00000231310 ABLIM1 PRDM8-AS1 NT5DC2 ENSG00000253582 ENSG00000258230 EPCIP-AS1 MARK4 OTULIN STAM2 ATOH1
RETSAT SBNO1 LBH ZMYM5 MAT2A ACTR1B AP003119.1 CDC14A ENSG00000270761 NMRK1 VPS33B DCAF7 RPL9P11 TUFM ENSG00000279427 PHF13 DLEU2 NMT2 LOC101928924 MIR194-2HG AL121892.1 POLB ALDH4A1 SLC25A42 ALDH6A1
APOC1 ALG2 DIS3 LINC02169 ENSG00000255507 KIAA0586 GAK NEMP1 SNX30 EMC2 KDM5B CDCA2 ENSG00000254067 ENSG00000261029 AC092143.2 ZNF318 ENSG00000249249 LRRC3B BOC KLHDC3 GIN1 RAX FLNC BMP8B FYTTD1
DKKL1 CELF2 YEATS4 ZNF511-PRAP1 ABCC5-AS1 IPO5 CHL1-AS1 SCAT1 PNRC2 C9orf43 DCXR LIN52 RUSC1-AS1 PCSK2 TMUB1 HMGCL LENG9 LINC01010 LOC284788 ENSG00000270859 ENSG00000271855 LTB4R2 TMED6 ENSG00000232044 TACR3
RITA1 NOL10 BEX1 PCMTD1 GSR ENSG00000249572 YIPF2 SKAP2 SACK1F RPL27A KPNA4 ENSG00000275386 LINC01483 WDR11 LINC01134 ATP6V0D2 ENSG00000265008 KCNJ13 ZHX1 WIZ ENSG00000237947 ENSG00000233246 AC022706.1 LINC01829 CD36
USP36 KF456478.1 KLHL25 DDR2 AL353622.2 ZNF836 AL592295.4 GSPT1 AL160291.1 GJC1 TEX2 ENSG00000229928 GAB1 PRPF6 PNN-AS1 CEACAM16-AS1 SNHG10 TMED7 PALS2 TRAF7 AC005562.1 ENSG00000225402 MIR2113HG MIR194-1 ENSG00000270269
COL14A1 HORMAD2-AS1 AMOTL2 LAYN AC093677.2 SNORA49 ENSG00000260874 CNOT2 TBC1D31 NOL6 FOXA1 AC093227.1 CYCS TIMM29 ZNF254 ZSCAN18 LOC101927269 ZNF786 MYEOV SLC18B1 XDH TMX4 HMMR AL121759.2 PRLHR
APOBEC3B ZC3HAV1 LETMD1 ARFGAP1 HGSNAT ENSG00000258718 PTPRH AL078587.1 ENSG00000236090 RANBP3L INO80B TACO1 NCBP2 IRS2 SCARNA13 RN7SKP260 GRAMD1B LRRTM4-AS1 HAX1 RPIA SLTM CPAP PGM2L1 MED13 HSPH1
USP2-AS1 ATP9A SNTG2 EYA3 ELOVL6 ENSG00000224157 C2CD3 AL365356.3 ANAPC11 DDC-AS1 DNAAF3 SPIRE2 HLA-DMA PPP1R12C ARFIP1 ZFHX2 PLSCR1 ENSG00000271538 METTL3 LDB2 TPH2 RNU4-1 LINC02241 RPUSD1 BZW1
KRIT1 AC004982.1 CXXC4-AS1 SLC66A2 ENSG00000257379 RPL7AP26 MIR199A2 EIF4A3 HNF1A-AS1 CLUHP3 AHI1-DT RNVU1-22 DACH1 AP1S3 AL049594.1 PNO1 TSPYL1 PLAG1 CAV2 SESN2 ZNF593 PPP4R3B RPL30P1 ZSCAN22 AC145207.1
IMMT GUSBP5 PPP1R21 COL24A1 XAF1 PPA1 FOXN3 KSR2 ABCG1 MIR6788 ABO PIPOX CCDC51 ENSG00000235042 IFT140 FKBP7 ZNF211 GCN1 MRPL34 HERC5 THOC5 AC107220.1 MTFR1L FSAF1 CSMD3
TMEM263 LINC02288 ZSWIM4 CFAP92 ZFP57 AC004241.4 LDB1 ENSG00000224427 SRGAP2C ESAM DERL1 ANKRD27 CIP2A ENSG00000279035 AC097634.2 AC025754.1 ENSG00000267334 LOC105369728 PPP1R36 IGFL2-AS1 GMCL1 CFAP20DC CCNO-DT TTC7B RAC3
ZDHHC3 NDRG2 CFAP68 CCDC112 SLC7A8 DONSON RNU5E-4P LOC124906194 BLTP1 C2CD2L TM2D1 ANAPC15 FOXP4 DLK2 ENSG00000251015 INTS12 TMEM69 RNU2-2 RAB6C-AS1 EIF2B1 FRYL PSMA3 NEURL4 TTLL12 CBX3
ENSG00000270024 ZNF221 DNAJC22 IZUMO4 VAX2 BX255925.1 TMCC1-DT DOCK5 CDH7 PLXNA4 EYA2 POLR2G OXA1L-DT CXCL5 GLRX AZIN1 CRPP1 TRIB2 LYSMD3 LIMCH1 LINC00615 AL606970.1 RPL36AP21 SLC39A9 NDUFB10
CHN1 ENSG00000256176 BABAM2 IL2RB SPG21 ENSG00000267905 PTGS1 FBXL14 AL139246.5 CDPF1 HMGN4 AC012513.1 GAS7 HM13 NGDN TSHR LINC00112 ZFYVE16 ENSG00000271430 LOC100652758 TRABD2B NUDC ZPR1 PDXP BEST4
ENSG00000263063 C17orf58 HPS5 LYSMD2 MUC6 SIM1 EEF1A1 DAOA DPH5 BCAN-AS2 ZNF8 C1orf53 AC024028.1 DSC3 SRF AL136980.1 UQCC1 C6orf89 GEN1 CHTF8 GNAZ C6orf141 TBX2 PLA2G10P1 PLPP4
RPS10 GBA1 ENSG00000251279 RAB1B BRD10 ART5 SRP19 ENSG00000237301 ADAT2 RBM28 ACAD10 RTEL1 ZNF646 CTSD ENSG00000261094 LOC100419045 LNPEP LINC00237 KIF5C DBX2 LEMD1-AS1 PROSER2-AS1 PDP1 MCM4 CHFR
KLHL14 SLC30A6P1 DLG1 FASN ENSG00000159712 CFAP221 DDC LIMS1-AS1 CHERP FREM3 SELENOM CACFD1 RUNX1T1 SLC16A8 KCNA6 ZNF35 ENSG00000251844 ALOX12 PSMD14-DT LINC01944 SCTR-AS1 HSPE1-MOB4 SLC27A4 TUBGCP2 IL6R
AC009560.1 ENSG00000224786 BMP1 CACNA2D3 ARNT2 ENSG00000253623 ENSG00000224167 CGREF1 PLCL2 LRRC14 CCNB1IP1 GATM EXOC8 ENSG00000276067 RASAL3 ACVR1C SSTR5-AS1 SKAP1-AS2 CMIP PIGBOS1 ICE2 SEC23A SHH CTSE ATP6V0E2
ITPR1 TRAF4 RAB33B NKX2-6 PIGP RNF166 SNORA16A RN7SL636P GLRX2 LOC105274304 BCL9L LINC01800 RNF157-AS1 MIR3142HG KMT2B VPS11 SNHG12 GCG LINC00382 COMP TCERG1 CIRSR ENKD1 KAZALD1 UBE2B
DHRS3 NINL TRPS1 LRRC8C BBOX1 TENM2 SLF1 H2AC6 HR ENSG00000239911 TAF1B PTOV1 ENSG00000255254 DNAJC9 PARP2 CNP PTTG1 UCP3 ENSG00000279368 ENSG00000244573 ENSG00000258777 AAR2 ENSG00000253196 ENSG00000244292 AC005013.1
AC134349.1 RAB30 PSMA4 INTS4 CRABP2 OLFM3 ING3 ENSG00000232809 IMPA2 EVL TUBB2BP1 NOL11 LRRC26 NR4A2 ENSG00000226608 KLHL20 ZNF778 TPD52L1 CUL4B NUP188 MTIF2 NEURL1 BLM SRSF9 TTC39C
KAZN OPRM1 ZNF212 ATP2A1-AS1 KMT5B AL121917.2 DUOX2 ENSG00000225742 SERTAD3 SAP30-DT KRTAP10-1 ATF7 DDERMMAL STX7 STMN3 CTNNA3 SLFN12 SLC19A2 TRIM55 NCOA1 ENSG00000253618 ZDHHC8BP NR2F2-AS1 TEP1 ENSG00000233190
SLC6A18 CLU AC005256.1 SLC4A8 CXXC5 BECN1 ENSG00000237557 ENSG00000258690 CHCHD3 ENSG00000234076 ENSG00000280129 PDK2 LINC00347 ENSG00000258748 ORC1 S100A2 RNU5A-1 TRIM21 SAPCD2 SGK3 ANKRD6 MARS1 ZBTB14 MTMR3 SORCS1
AJ009632.2 VXN PRR15 GRIA4 KLHL1 PCOLCE-AS1 LOC105375971 CABP2 ENSG00000224505 COX16 MIR3142 AC079305.3 MAPK7 PPP6C ZFYVE26 NUBP2 Z93930.2 CHD2 ENSG00000267146 CCDC126 ZNF57 IRF2 CDK13 FBXO25 AL023806.1
STAT6 OSCP1 APTR AC242426.2 DXO ENSG00000227624 REXO2 EID2B ENSG00000227141 SNORA84 C2CD5 IL15 LRP10 GUSBP2 AQP5-AS1 CANX TIMM8B SUV39H1 LAMP1 WEE2-AS1 BUD23 LINC01915 SEPTIN7P13 ESRRG PLEKHF2
TMCC2 GLRA3 TADA1 ZNF562 DOC2A MIR1915HG TARS3 CLSTN2 MIR548AL ENSG00000251675 YIPF1 RIOX2 ANXA6 SLC5A4-AS1 ENSG00000251605 NTRK3 EEF1E1 ENSG00000270604 ENSG00000267740 RDM1 GREM1-AS1 LOC101926907 CACNG2 MEN1 AC104389.5
RASSF8-AS1 DNAH10 GRB7 ENSG00000229766 ZNF557 ASB6 CSTPP1 ENSG00000269388 SNX5 CASC18 ENSG00000272994 LSM14B ADRA1D HEXIM2 DNTTIP1 GJB1 HLA-DRB6 KIF21A SYS1 ASB1 ENSG00000228350 ZFP41 ZNF568 GMFB AKR1C8
LINC01305 NARF-AS2 ENSG00000226822 GPC5 RASSF7 PPARGC1A UQCC4 ENSG00000276958 ENSG00000237021 CLK1 RAD51D ENSG00000280122 TSC22D1 ENSG00000280182 MCCC1 ENSG00000215154 ALKBH4 MRPL19 EDARADD ZNF252P SRGAP3 ENSG00000266865 HDGF PNPLA6 TMSB4XP4
PTBP1 AC074135.1 RMDN3 CHMP2A CIAO2A EPB41L5 RPL23A ATP10B CNGB1 KCNJ3 ENHO RBM20 EGR2 ENSG00000233492 KLHL6-AS1 LOC112268136 AL358473.1 FNDC3B EEF1AKMT2 VPS41 ZNF106 SMARCAD1 LINC01252 ENSG00000279286 GTF2A1
ABCA1 PGAP2 N4BP1 SGSH AC018653.1 MARCHF2 AC008440.3 BSN VWA5A TMEM72-AS1 OR5AZ1P ENSG00000255207 CPSF6 PLEKHA3 TRAJ25 PDHB PRDX1 RIPK4 OPA1 RNF24 LGALS13 PPP2R1B CPOX HERC4 TMEM50A
GART P2RX5 C2CD4C LCDR INPP4A ODF2L POLR2M UQCRFS1-DT GLUD1 ENSG00000269303 TSPAN9 CDK20 MIR99AHG KCNJ8 PCLAF NDUFS4 ENSG00000282527 AP001453.1 CEP83-DT RWDD2A DDX6 RNU5F-4P MTERF4 ETNK1-DT SLN
SLC44A2 ARL3 TEX15 NAMPT-AS1 RPL9P25 UBA3 AC012213.2 FAM222B WDR18 FOXI1 LINC01775 ENSG00000259459 PRDM6-AS1 GFI1 PURA POLD2 ENSG00000258665 ENSG00000237193 ENSG00000272921 ENKUR BACE2 LARP4 ENSG00000270202 MORN1 ADAP2
UBE2F LOC107984010 SLC4A10 AL451085.1 SIPA1L3 ZNF638 MEIS1 CEP350 SPATA2 ENSG00000260018 RPPH1 ARHGEF38 ATXN7L2 CTBP1-DT NPHP4 PLEKHA8P1 MNAT1 SLC4A1AP STMP1 RNU6ATAC JAKMIP2 TMEM178B DDAH1 RN7SL116P UTP11
DEUP1 DMBT1 AC064801.1 LRRC37A11P RADIL ENSG00000244879 F5 SDHAP1 NWD2 ZNF497 DHPS LOC124900212 SAP30L ITIH4-AS1 MRPL36 SLC25A48 KDM5C ZNF141 ZNF471 ZNF418 MYO9A PPP1R14C FAM3D LIPA PMS1
LENG1 RAMP1 P2RX4 AP005120.1 HEXA-AS1 PGM3 GALNTL5 MARCHF10 TFF3 SLC4A8-AS1 ENSG00000198948 LMAN1 PPP2R2A CALR3 TATDN1 KAT6B DRD2 ENSG00000277694 SENP2 LINC02777 MIR4439 PCDH19 ARL4A B4GALT1-AS1 SPCS2
TYW3 AC092567.1 NAPEPLD LOC124900323 SST NKIRAS2 LINC01779 ENSG00000232696 LINC00847 NUCB1 ADIPOR1 CMTM8 RSPH6A AC005625.1 BRI3 NOP9 SUPV3L1 VLDLR-AS1 RFX5-AS1 FXYD5 ENSG00000226522 ENSG00000171714 ZNF37A MECP2 EPC2
SLC16A2 CTNND2 SNRNP35 MFSD11 ENSG00000228956 RHPN2 SNORD12C NPC1L1 ALKBH2 PAMR1 SP9 RRP12 DICER1 RBBP5 TMEM177 FDFT1 ZCCHC24 GRIN2B ENSG00000279970 YARS1 ENSG00000224579 GMDS ARMC7 RC3H1-DT RN7SL418P
HASPIN EDNRB ENSG00000163156 AC092944.1 C8orf33 ZNF624 RBM23 HMGN5 POLR3H SNRPD3 ENSG00000280219 WDCP LINC00838 AL160290.1 TTC14-DT LAG3 LRP6 SCAF11 CORIN-AS1 AC098850.2 ROBO2 TMEM87B WASF2 MRPS10P1 DCAF6
MIR4277 SMPD3 CCDC28A-AS1 OVGP1 CYS1 OS9 FBLN5 ARMCX4 RNY3P9 MAPK8IP1 PLS1 AF111167.1 CSNK2A2 MIR6797 SUGT1P3 RPL7L1P8 LPIN3 MBIP ARSD TADA2B IDH3A AL121761.1 ENSG00000230739 FLYWCH1 KATNAL2
MACROH2A1 LOC100128079 EIF2B3 AL512306.3 MAP7 PEX13 EPRS1 CEPT1 MED14 LRRFIP1 AP5Z1 AC010198.1 SND1-IT1 ZFAND2A LUZP1 KRAS RGMA CELF6 ABCF3 GSC KRTCAP2 POLR3A SEPTIN1 AL109933.1 GANAB
DHX34 SLC28A3-AS1 TMEM121B CRAMP1 ABCC11 APOA1 ENSG00000267827 MRPS23 ABCC3 SAMD11 ENSG00000224318 WWC2-AS1 DPH5-DT ENSG00000224467 TSPAN5 HAS2-AS1 ZNF543 UBE2D2 AC009970.1 LRP4-AS1 SEPTIN4 LOC101929408 ENSG00000278963 MPP4 AC024575.1
BRD8 CISD3 ENSG00000256196 TBL1X ABHD16A CCKAR CS MRPL38 RRAGA BANK1 BLOC1S6 ENSG00000261071 ZNF572 AC025437.1 ORAI3 DUSP5 ENSG00000239265 PART1 LRIF1 FUT8 LINC01940 TMEM170A LNC-LBCS AC124784.1 OTX1
MAGI2-AS2 NSUN3 F10 AC090510.3 ENSG00000200895 KNL1 MST1 NENFP1 CLRN1 AARS2 TYW1B ZNF331 PRKRIP1 LINC02453 RAB18 DYNC1I1 TUBA3FP UNCX VCL KRT7-AS VTRNA1-1 INTS13 RNPC3-DT EDIL3-DT TUBA1C
DIXDC1 ZNF623 EFCAB11 AC007383.3 AC114271.1 RNF8 CNOT3 LINC00479 ZNF213-AS1 TLE3 EPC1-AS1 LINC02985 RILPL2 TMEM165 ENSG00000229473 BCL9 DGCR8 KCNT1 CABIN1 VMA22 PARP1 SLC25A37 CNPPD1 CDC42EP5 ENSG00000274430
GRAMD1C ENSG00000254678 MIR130A ACSM1 ENSG00000264300 CX3CL1 ENSG00000277966 PTGFR RBM8A MND1 RN7SL623P MYH9 ULBP1 TBX21 TUBB PTGIS EIF1AD SLC24A4 AC103876.1 LGALS8 ENSG00000232912 CCDC69 SFT2D2 ZBED4 YAF2
ENSG00000253695 FAR2-AS1 INHBA ENSG00000224647 EPB41L3 PANK3 RASAL2-AS1 LOC105371083 RORB ENSG00000235510 ENSG00000203804 MIR1245B TRAM1L1 VIPR1 SUMO1 INKA2 TIMELESS DDX60 UNC93A AC079226.2 DOK6 ATP2B2 MTR ENSG00000228327 ENSG00000225938
GPR157 SLC43A3 ALG1 ZNF784 TOR1AIP1 FKBP14 UQCRQ THBS4 LMAN2 GLS2 THOC6 GSTP1 GNL3 NFIC MORC4 AL158152.2 MTHFD1 ADAMTS14 ENSG00000275550 LYPLA1 CCDC93 ENSG00000281248 RBM42 ERCC6L2-AS1 BCL7A
AC008115.3 RNY1 SBF1 PSMD14 NPM2 LOC124902629 CCNL1 AKAP5 RIPPLY2 ENSG00000230570 FBXW11 PIERCE1 CEP295 HSPG2 SEC14L1 SMG7 ZER1 KIF18A PCCA NFE2L1-DT AF213884.3 GRPEL1 GAPDH ICE1 TNRC6A
ENSG00000236262 ZNF84-DT PPP3R1 BARX1 MIF4GD AC140118.1 PPP6R1 INTS6-AS1 ENSG00000196096 VAMP3 PFDN6 LTF LINC00939 LOC105372480 LINC02200 GCNT1 NNMT ZNF501 DVL2 NPTN ZNF691-DT AC011257.1 SRD5A3 RN7SL554P LINC00543
RNF19B CFAP184 LOC100506869 AC009271.1 PLCXD1 MACC1 AC004803.1 ZNF544 FBXL8 RPL30P9 KRR1 RIMKLB LINC01210 STRIP1 FOXL1 CORO2B FBXO22 ENSG00000228231 CDK7 HSPA9 DISP1 DENND1A FBXO33 CACHD1 AC131391.1
AL162386.2 ENSG00000266910 AC008592.2 PSME2 ENSG00000237298 DAB1-AS1 ADCK5 NSA2 ENSG00000205105 IDS ENSG00000279544 ITPRID1 ST3GAL1 ENSG00000233491 SYNE1 DNAAF4-CCPG1 CIMIP4 RN7SKP97 DCAF1 ENSG00000278020 TSPAN12 SCTR PRXL2C LOC124900372 LIN28A
STAP2 FOXD3 ENSG00000256372 STARD7 LINC01501 SEPTIN12 AL360014.1 STX18 NT5C3A SMARCC1 LINC00364 KCNF1 ENSG00000269711 SCYL2 JPT2 LOC105370103 EFTUD2 CYP1A1 DST HNRNPH2 ENSG00000260848 TMEM101 AC020978.4 RBM15B RPL3P4
SUV39H2 ANKRD40 FNDC4 ZNF135 DDX11 METTL15 BMP2 AC007029.1 H3C12 DELE1 TTC23 ERCC3 CLPTM1L GMPS IKZF2 SRGAP2 GREB1L-DT MTHFD2L HAPSTR1 TMCO6 ZNF677 KAT6A DOCK6 COMMD1 TWSG1
AC008438.2 LINC01353 DDX20 CCDC160 LOC100420119 AGA MPZL2 AGK AGAP1 CCN2 PCDH10 MAF RNA5SP21 ENSG00000239500 WDR75 ZNF776 TBX20 ATG16L2 TMTC3 RALYL AC068831.6 CLN6 SLITRK2 MDFIC ZNF12
ODF1 CEP19 FAS MATN2 KPNB1 ALG10B AC091212.1 RXRB AC027335.1 ADGRL1-AS1 NOTCH3 ENSG00000259826 TIPRL LOC100422399 MECOM AC092117.1 ZFYVE1 AC005692.2 MRPL58 MCPH1 RASGRP1 HNRNPF ENSG00000203441 AP000894.4 AC097641.2
ZNF174 NPAT EFHB SCMH1 RELA AL591222.1 C19orf25 OR2AT2P AP001970.1 TYW5 L3MBTL4 DHX35 AC019131.1 LRRTM1 METAP1 NR2C1 FKBP5 SNORD46 ARMCX1 ESF1 UBTD2 KLHL31 METAP2 SLC39A14 YAE1
TIMM44 AC133550.3 GSG1 AL645939.4 APBB1 H2AC7 FAM221B MIR4710 SNX13 TNS2-AS1 HP1BP3 PEX6 CEP295NL ARHGEF37 RBL2 ITM2C RERGL AL136307.1 AKAP8 SLC25A16 HSD11B1 ITGA8 MAP2K5 CTNNA2 CABYR
PXYLP1 ENSG00000256591 ENSG00000253865 ARHGEF28 SLC39A6 MAP2K1 SCAP STX18-AS1 ENSG00000250519 BMX ENSG00000249141 TMEM200B NPHP1 FAM228B IPO7 DUSP16 GLT8D1 ENSG00000279908 DENND4B ATP1B3 CD274 ENSG00000275971 TRIM14 CYB5R5 RAB8A
GARS1 NECAP1 NCBP1 LOC107984851 IQCM GSTA1 ENSG00000267634 EIF4G2 GLTPD2 ENSG00000270954 PQBP1 NBPF25P AC073283.2 ACSS3 CEP192 RNF123 CBY1 BLTP3B TMEM8B GRAP2 ENSG00000280155 CNTN5 RIOK3 DOLPP1 MKRN2OS
ZNF500 CMTM6 SNRPB HTT AP1S2 HOOK3 SLIRP RNU4-2 LRRC37B SERTAD2 FAM117B DTX4 GALNT16 PCGF5 S100A13 GTF2F1 SLC36A1 EMSY R3HCC1 PDCD6IP AC090409.1 AC243960.1 AC116021.1 POLR2H POP5
LIPE PABPC1L MEF2C-AS2 VKORC1 AHNAK2 CPSF3 RIF1 MAP3K11 TNPO2 ASCC2 LOC101927188 ADPRH B3GAT2 GRK3-AS1 CCDC169 KLF11 MTFP1 ENSG00000267699 MKLN1-AS LDAF1 FAH GSN LINC01738 OTX2 RER1
PLA2G4E-AS1 LINC02099 NEXN NOS3 DMPK BPIFB4 ENSG00000265257 AQP3 LOC105373496 PAK3 STAU1 CCDC192 GUK1 LRRCC1 GPR63 TOP1MT RCL1 SRRM1 H2BC13 ENSG00000272967 TULP4 SMIM10L1 MRE11 BLVRB EXTL3-AS1
PLD5 HOXD8 ENSG00000233928 ENSG00000215096 ENSG00000250049 KLF3 CYRIA MTMR2 AP4B1 SRI-AS1 NPC1 LOC124902769 LCORL CAPSL-DT TBC1D30 FOXK1 ANKRD49 TRAJ14 PPM1K-DT CUTALP DDR1 AL590483.2 RUNDC3A RNY3 STYX
RSPO2 DIAPH2-AS1 AC107029.2 ADGRV1 MIR549A HCFC1 FAM151B-DT SH3BGR S1PR2 PLIN3 PAPSS1 RNU2-4P PFKFB3 ENSG00000248717 RBSN COMMD7 FHIP1B TOMM22 NOL8 NRG4 IQGAP1 LINC01893 BKGD DDX1 DFFB
SBDS TCEAL2 CCP110 ENSG00000253395 DDIT3 SCIN ENSG00000241098 COX18 VPS26C ENSG00000269107 AMN1-AS1 SLC35F2 ENSG00000223478 LDHB SERPINF1 SF3A3 AL356299.2 KLC4 AP003168.2 EEFSEC KANSL3 SLC30A3 PAFAH1B2 CBX3P2 AC072062.1
TOGARAM2 PHRF1 MICAL2 PLEC GUCY1B1 ENSG00000278966 LAPTM4B SERHL2 ZNF285 ST8SIA1 RAB3IP RELL1 CNPY1 LMO7 BAZ1A CCPG1 STK10 AFG3L1P ENSG00000249673 SETD4 TBL3 VSIG10L PLEKHA8 RN7SL646P LACTB
DNAJB12 SLC35F1 FAHD1 ADAMTSL1 AGT TCP11L1 IL1RAPL1 PRPF38B AL022313.2 USP30 HTD2 MALAT1 PFKP ENSG00000230564 RPL32 ENSG00000217372 THAP9-AS1 DUT ENSG00000214881 NUDCD1 ARL14EP XPNPEP3 SOCS5 BORCS5 LLPH
LINC01767 LSM2 ENSG00000213247 CHURC1-FNTB XYLB CNKSR1 N4BP2L2 TCF19 AC083843.2 GAS5 RPL21P92 MIR17HG ENSG00000249421 AC007405.3 CGRRF1 BNC2 AASS RBPMS2 ENSG00000228918 LOC100419928 CTSV FOXA2 ZNF444 LIPT2-AS1 ENSG00000133961
CATSPER2P1 AKAP2 Z95114.4 TFAP2A ENSG00000227175 ENSG00000256206 AL353732.1 ACAA1 AQP10 ZMIZ1 CNN2 ENSG00000259467 RPS15 JADE2 PER2 SLC67A2 SLC35D4 STAT2 ATF7-NPFF ARHGAP26 RN7SL346P TMEM132A AL354707.1 KCTD7 ENSG00000273998
KIF3C MCM2 AC138058.1 DSCC1 AL683887.1 LINC02800 MYHAS TBXAS1 AL355537.1 GOLGA3 TMEM209 PRR14 NPHS1 PRXL2B SH3GL3 GFM1 SWSAP1 FSD1 ENSG00000166984 AC078828.1 CCDC157 IQCF5-AS1 ENSG00000265758 CCDC110 B4GALT3
TLX1NB NDUFA8 CNIH3 ZNF747 ENSG00000269242 EIF4G3 MUC12-AS1 TMEM45A ENDOG APTX PRPF39 EDRF1 ZZZ3 ADSS2 ENSG00000269473 ARNT SCGN LOC105374910 MXRA7 MPZL1 LDLR RPP30 PLEKHA1 CPB2-AS1 AC103740.2
USP34-DT RDH13 ENSG00000251396 MIR1224 RN7SL160P COQ8B CRACDL ENSG00000279711 SERPINI1 PEX1 HOXB2 SNORD104 TCF24 ENSG00000234279 SMIM45 ZSCAN29 PSAP ZNF90 CNBP DNTTIP2 AC008608.2 ANKRD42 ENSG00000254670 FMC1 TRMO
DAAM2 NRDC BRD9P1 CENPQ LRRIQ3 MRPS34 MRPS2 CFAP45 ITGAV SNX9 EIF4A2 CCNG1 SYNGR4 OGFOD2 DPF3 GGH RBM12B-DT GLE1 GINS2 AL121928.1 SPRED3 MB21D2 ARHGEF7 LOC101928797 MIR1208
MBNL2 TPM2 MYLK3 TVP23A WIPF1 SCOC GTF2E2 RAB39A HLCS-AS1 RHBDD3 ENSG00000283147 AP005057.1 TRIM2 STX3 PLEKHM3 LOC105374971 ZNF324 AC121761.2 KIT TENT5C-DT SMAGP TMED5 ENSG00000255835 CBARP ADAM15
SIK3 ETNK1 LOC124904806 KITLG CHD1L ENSG00000158747 AGFG1 PAFAH2 ATM MIR181A2 NR6A1 MRGPRX1 ENSG00000237054 ENSG00000237490 MDC1 ESAM-AS1 HACL1 STRA6 ARHGAP22 MYO10 TTC14 TACC2 ENSG00000279227 EXOSC7 ENSG00000258677
ELP4 LEMD2 ITCH NRXN2 GLO1 PTPRK UBE2V2 OLFML3 METTL23 LRRTM3 ENSG00000270775 OTUD5 MYO1C ETNPPL UBE2H AC104187.1 FAM120B JPH1 DNAJC4 ENSG00000250654 R3HDM4 CHRNA10 DMWD ADCY1 TRAF3IP2-AS1
UMAD1 PAQR8 AGO3 MICALL1 ENSG00000242242 TNIP3 SFSWAP DAXX ADGRL3 SLC39A5 C2orf42 C1QA UFSP2 NALF1 TRHR EPC1 TLR5 GPR174 SNAI2 TJP3 SLC41A3 ENSG00000223635 ZNF417 EGLN2 ENSG00000179082
TUBB3 C6orf136 YWHAZ ENSG00000248192 DPY19L2P4 SLC7A6 LRR1 TACR1-AS1 SSR1 LOC124902108 NKAIN4 MMACHC ALDH3A2 PIGB ARID1A MUC13 TMTC4 ABCA11P ENSG00000267002 SYNCRIP PTGDR2 MACO1 SMAD4 ENSG00000278144 IARS1
ENSG00000255339 SLC22A23 SLITRK1 VAMP8 STON2 MAGI1 IFT70B MROH8 PREB PHOSPHO1 ENSG00000189423 ENSG00000270701 H4C1 PRPF8 ENSG00000253111 BRINP3 CEP164P1 MPPE1 SLC17A4 APOE RNF217-AS1 LRRC4B CYP8B1 ANKRD16 SNAPC1
SIN3B TCEA1 ENSG00000111780 DSP-AS1 ZNF704 PCF11 GTF2B MIMS2 PRCP ENSG00000262481 NOTCH1 ZNF652-AS1 MFF-DT OVCA2 CSF2 SPAG16 ZNF814 FOXD1 RPS23P3 ACOX2 FAM86EP RRS1-DT IRF6 AP001652.1 UPK2
ENSG00000233684 ENSG00000214347 NUP133 ENSG00000204860 CHUK ENSG00000250343 MPC1 HUS1 CCDC163 POLL ENSG00000234274 PNPO PJVK GPI ENO1 ENSG00000229694 NDE1 TFEB ENSG00000258881 SLC5A2 TRIM52 RDH14 ENSG00000257341 TTC36-AS1 UBE2T
SGCZ C1orf35 LRP1B ZNF714 PKDCC RAB11B-AS1 PROCA1 UBN1 MON2 EAF2 ZBED5 ENSG00000275033 VPS8 ANKRD36B FAF1 PTPN23-DT ZNF510 SMARCA5 PNPLA4 LRFN5 LRP4 ZNF575 RSKR RNU6-942P NKX3-2
H1-1 VMA21 C4orf46 DACT3 MAP3K8 AC019257.2 LRATD1 LINC00244 CFAP119 COL8A1 MIR8063 VPS13B LOC124903422 C2orf80 CYFIP2 FAM86MP INTS5 CD74 ENSG00000234678 CHCT1 DDX27 SNU13 ZNF671 HAGLR SPECC1-DT
USP33 ARL4C AL031274.1 MORN2 SNORA17A AP003486.1 VMP1 GPR183 ENSG00000217862 C3orf52 DIPK1A AL359915.1 TWF1 CASP6 UBTFL7 FGF14-IT1 TMX2-CTNND1 SOX1 SEL1L CIRBP NECTIN1 SIKE1 SDHAP2 ATP5PD ENSG00000226133
SUN5 ATP1A1 AXIN2 LINC02309 BID AC244250.1 EME1 GHITM ENSG00000271784 KLHL24 TTC5 BICRA-AS2 DNAJB2 HK2 USP1 SF3B4 CALD1 SLC7A4 COG4 TMC6 PRMT9 ABT1 CNBD1 AC027277.2 BAIAP2L2
CYP1B1 DNAAF19 SLC18A3 DHX15 SLC37A1 ENSG00000269763 AL357832.1 FBXW9 ERCC6L2 MPP7 NFATC3 NAGPA EXOSC6 SUMF2 MIR136 MARK3 SELENOO N4BP3 CLEC4A ENSG00000259635 ZNF100 MRPL46 GPATCH2 HNF4A-AS1 LMCD1
PCBD1 DCTN2 LOC127814295 TESK1 ENSG00000267692 ENSG00000235237 TPRX1 ZNF470-DT TMEM191A NAV3 TARDBP MKNK2 DYRK1A KANSL1L RAX2 LMBR1 NDUFS8 ZNF708 RMRP APLP2 DNAL1 AC233280.1 ASH2L PLSCR3 C10orf88
ENSG00000254610 SLAIN2 MTHFSD UQCR11 ACSM4 ABCC10 RGPD8 KIAA1549L ENSG00000227854 MTMR4 LINC02955 AL160396.1 SLC43A2 NEDD4L AC005100.1 DMRTB1 DPH6-DT ENSG00000280959 RNASEH2A EXOSC8 CAB39 LINC00910 PLGRKT TRIM35 AL392086.1
TRAM2-AS1 LINC01878 PPP1CB VGLL4 DPYSL4 NQO1-AS1 EIF2AK2 GPR141 MIR4661 ENSG00000228683 LINC01322 PRICKLE2-AS1 SCD GNMT DNAJC21 MFN1 PAM16 TOR4A PRADC1 ENSG00000213189 HIF3A RN7SKP141 EVI5 AFAP1 SUGT1
EXD1 ETHE1 DOCK10 ENSG00000215237 LRP12 C6orf62 EPCIP LDLRAD2 CEBPZ GNB1L SH3PXD2A RGS19 CENPE SAP30L-AS1 ESR2 ITIH5 DNM3 CDK5RAP2 HIF1AN ENSG00000282682 UBXN11 ATP5MK DBN1 DKK1 DHX58
GAREM2 PPP1R11 MPHOSPH6 REG4 GAD2 ABHD17A ENSG00000275634 ATXN2L ENSG00000213297 PNMA8A MIR3185 CDIN1 ENSG00000265982 GTF2H5 SNW1 RAD51AP2 SPPL3 ENSG00000258048 LINC02728 DEFB132 ZNF524 ZNF554 MAST4 AGPS-DT GDPGP1
GUCY1A1 FEM1C ENSG00000254027 TM9SF1 PSMF1 PSTPIP2 SLC25A44 UACA LINC02587 C5orf15 ENSG00000233838 TDRD7 TBC1D1 PARN RFPL2 COL12A1 LOC101927609 ARHGAP17 CDK19 ERMARD AC004825.2 TRIM56 CCT6A RTBDN RPS29
ENSG00000247381 RXRG ZIC3 BCAR3 MKS1 CHMP7 SLC66A2P2 AF129408.1 PGCKA1 TMEM229A SLC34A2 SNX21 TMEM181 ZNF878 PBX1 PLPP6 AC118658.1 SLC6A12 CD63 ENSG00000272192 FAM149B1 ASPH ACTR10 LINC00853 SENP6
ZNF594-DT PPP1R13L PTPRU USP32 FBXO34-AS1 LOC105374943 WHR1 TIMM17B MIR181B2 CLDN11 APOLTP AC027796.1 LINC01132 MTG1 ASPM DCTN6 CXCR6 TLCD4-RWDD3 PLCB4 TNK1 ENSG00000260797 ENGASE ASS1 PRANCR POLD3
LINC01993 SRRM4 YIPF3 GPCPD1 AC080013.5 CCL4 ENSG00000258623 LOC105370802 AC096669.1 KLC2 ENSG00000267986 TM4SF1-AS1 DGKI BSDC1 SAXO4 AC004771.4 C9orf78 ENSG00000233396 RN7SL698P TMEM106A AL160313.1 KMT5C ANP32A SLC44A3-AS1 KCNT2
SNHG16 GPHN C8orf34 NDUFAF7 ENSG00000229582 LRRC47 AC022784.2 AL355581.1 AL591848.4 ZNF827 PSENEN TMEM260 MAGEF1 AKAP13 ZNF503-AS2 FOXD3-AS1 COXFA4 RFX5 KCNIP4 CCL14 AP003174.1 ATG2A NMD3 ADISSP H2AC25
LOC105374042 WDSUB1 ENSG00000273472 RPRD1B SCGB1D4 ATG13 LIG4 RPS20 RDX SOAT1 PPIAP50 LOC645482 PAK4 ZNF669 UBAC2 ENSG00000261215 LRRC4C RNU7-55P BAZ2A ENSG00000227036 CPB1 ARHGAP1 LOC124904522 MRPL18 ENSG00000279602
LTO1 ZMIZ2 GPR146 AC068205.2 PDE4A SULT1A1 SLC60A2 DHX9 SIRPB2 GALNT7 CENPT TIMP1 ARMH1 KLHL36 ENSG00000258924 LASP1 LOC105375448 GARRE1 SLC60A2-DT TRPC3 TTC7B-AS1 FNBP1 ADRB3 MTM1 RN7SKP273
SMYD2 IGFBP7 CNOT7 GPR176-DT DERL3 PRDM8 ENSG00000279878 SLC7A5 DLD ADGRA3 LRMDA CPEB2 GLB1L2 PLD3 WDR33 PIMREG UBE2D1 SEPTIN7-DT CPEB4 DNAJC16 PEF1 CRYBG3 QPCTL AC004706.1 ANGPT2
RPS6KB1 SMAD1 ST7-AS1 CISD2 C1orf21 AP002383.2 OSBP C4orf51 DENND2A SLC8B1 RGS17 LOC105370185 ENPP2 ENSG00000229666 BTBD3 RASSF10 CCDC146-AS1 CDK17 DHRS11 CNTNAP4 RPS27L KIAA1549 TMEM126A LRPPRC GPR156
POC5 AC106875.2 AL157392.3 NOXA1 SPTY2D1 PPP1R37 GALNT12 MAP10 ENSG00000267395 YIPF4 PHIP SYNPR LINC00261 BSG METTL1 CEP170B NAE1 ZNF273 KBTBD6-DT RN7SL832P DENND1C TIFAB-AS1 ACTMAP HGS ENSG00000242136
NSUN6 LINC02579 EMB SLC27A3 RGS5 AL589935.1 SLC31A1 RNU6-993P RGS7BP ZSCAN31 BASP1 NEK5 MMP20 SDAD1P1 PDLIM2 GSE1-AS1 NUP160 KRTAP2-3 PEX5 ZNF226 HOXA2 ALG14 ZSCAN9 TMEM130 MIR4727
SET PINLYP RNU6-2 SLC2A11 SCN9A MPLKIP SUCLA2 GPRIN2 RN7SKP114 IGLV3-32 EIF4A1 AL356961.1 LTBP4 ENSG00000252139 ENSG00000264148 RIMS3 PDLIM4 FBXL5 ENSG00000167774 VWA5B2 AL080313.1 RPA3 VAT1 MIR4512 HIBCH
LINC01671 ENSG00000255390 FTO AC027682.6 MPHOSPH10 IGFL4 ERBB3 ENSG00000229016 RPL34P5 ENSG00000249378 USPL1 SCN4B RNF138 GJD4 MPDU1 CLN8 WDR55 INPP5F ARHGAP33 MIR4757 PALLD ZBTB16 OSBPL8 ENSG00000272853 ITGA2B
SUSD6 BCDIN3D MRPL53 AC078883.2 PSMB10 AARS1 TRADD UBE2R2-AS1 PAQR9 MAHAC DCLK1 PURG HIP1 ZNF837 PIAS4 HSPA2 GABRA5 ITSN1 PIF1 PRPF40B DPYS ENSG00000269800 FBXL12 ALDH1A3 TRMT9B
GEMIN2 PRPSAP1 VILL AL591742.2 REL CDC50A EIF4EBP2 EFCAB14 ENSG00000231170 EIF1 AL136361.1 GATA6 ZNF516 MAPK8 LINC02056 RARA STX10 TMED4 GLRA2 NPC2 RPP40 TFPI CFAP126 CMC1 CCDC88A
ALG12 C1orf185 AL121790.2 WWC2 DAP ENSG00000164053 RTL6 FKBP11 CST2 FAM135B NDUFB2 ITPKC TMBIM6 SLC12A8 TOE1 AC091917.3 ZBED6 TBC1D10B GIGYF1 AC093865.1 ITPR1-DT VPS13C SRSF5 UBE2W MYL4
PSMD5 RAB5B ZNF480 FAXC FBXL13 AC010997.3 AL390195.1 AC100793.2 LOC101928894 FCHO2 ZNF225-AS1 POC1B-GALNT4 RN7SL369P SRSF4 CSGALNACT2 FRS3 MIR1258 TCTA SFRP5 ENSG00000278410 NDUFS5 ENSG00000235679 IRX4-DT ENSG00000235945 DHFR2
PARD3 MPDU1-AS1 AC107398.2 LTBP1 ZNF684 NAT14 ATP6V1B1-AS1 ATF3 LEMD1-DT PEMT MAGT1 CGGBP1 DUSP11 CKAP2L LOC105372430 CFL2 SLC48A1 RASGRP3 SIX1 GCNT3 PHACTR2 TGIF2 TMX1 ENSG00000271714 AC005224.1
ENSG00000231793 ZNF558 C1GALT1C1 ALAD NRXN1 PPP1R3B ENSG00000230140 MAP2K7 TRAK2 CDH19 CLCC1 ENSG00000245904 TMEM102 PEX19 PDCL FGF10-AS1 FLG-AS1 AC107375.1 ENSG00000224671 ZNF787 CENPN WDR74 PICART1 RSRP1 SNORD95
REST NSUN4 ENSG00000279164 P3H4 DNAJC1 MYNN STK17B ENSG00000256407 RASA1 PIK3R4 AC003986.3 MCM3AP-AS1 TMEM141 MED4 MIR4664 ZNF24 DCDC2 DOCK7 SLC1A3 MICOS10-DT ACER3 CD9 CCDC47 ENSG00000254363 AL139383.1
SUCLA2-AS1 DACT1 ARPIN-AP3S2 SLC40A1 ENSG00000224616 ZBTB1 THOC1 SEL1L2 ENSG00000220412 UBE2L5 LOC105375861 ENSG00000215483 FAM234B TSNARE1 ENSG00000236255 EZR CHMP2B SHROOM3 ENSG00000262294 MAK16 PITPNM2 LOC124902860 RRN3P1 ENSG00000279259 SNRNP200
ARHGEF40 ATAT1 GPX3 SOS2 BTG3 RSPO1 ALDH1A2 ENSG00000241146 MIDN LINC01569 ARSL SSBP1 SLAMF9 ARHGAP20 CTR9 KAZALD1-DT CPEB1 EIF3M SPNS2 LZTS3 MISFA TAF1 RNA5SP97 PAQR5 GTF2IRD1P1
RAG2 ATP11B EEIG1 ENSG00000242816 MMP10 MED21 SLC12A2 SMG7-AS1 NHSL2 PPP2R5B MTND5P42 ADO H1-10 NOX3 CRYGA LINC02731 AMACR LINC02387 LINC02613 LINC02098 AC104564.2 CDR2 MPP1 OTUB2 TMEM230
ARL14 ARHGAP32 NLRC5 TOMM70 SLC16A10 VAMP2 ST8SIA5-DT AC073321.1 NEURL1B EMC4 AAGAB AC026691.1 MYBL1 SLC35B3 SLIT1 UBAP1 MEST EIF2AK4 SH3GLB1 CADM1 AL391704.2 LDLRAD4 SPAG1 RAB2B TBC1D9B
MYOM3 ENSG00000217801 ZNF321P PIGN NOS2P1 AGR3 AC012313.7 WDR72 NUDCD3 SHANK2 ENSG00000226803 ZNF710 ZNF233 PEPD TECPR1 AL031432.3 AC093010.2 ALS2 EXOC1L FPGT TRAPPC6B GPX1 ZNF408 PFKFB2 MRM1
MSC-AS1 DLC1 ZBTB42 ANKRD13C-DT ZDHHC7 METTL13 MSR1 ENSG00000169093 MYSM1 LIN7C ENSG00000278892 CST5 BARX2 ABHD17B UTP23 ETS1 OSER1-DT ANO4 MEI1 CFAP263 TSEN15 ENSG00000248235 MAFK MADD NMI
ENSG00000259280 RBPMS-AS1 RTN4R MTOR TRMT13 USP42 THUMPD1 ZNF587B MCM8-AS1 DNMT3B AC100861.2 KDM3B CRIP2 HELB CHML GALC ABCC9 USP20 MAD2L2 AL158042.1 WDR13 BRWD1 LOC124904795 AC079610.1 ZNF780A
AC026726.1 PLA2G4C TIGD5 HCFC2 ZNF654 KANSL2 ETV5 ZNF425 COMMD6 GRIK2 TMEM79 AC105271.1 BRSK2 ENSG00000253172 ADRA1B ENSG00000206120 ENSG00000279444 AP005202.1 EVI5L LINC02901 LOC100422418 C4orf36 DDHD1 CKLF-CMTM1 CDKN2A

Factor: PDX1 (pancreatic and duodenal homeobox 1)
